Organism: Homo sapiens
Source: Harmonizome dataset HPO Gene-Disease Associations
Set type: phenotype
Association: gene-phenotype associations by mapping disease genes to disease phenotypes
Measurement: association by data aggregation

Genes (8):
- PIEZO2 (piezo type mechanosensitive ion channel component 2)
- ZEB2 (zinc finger E-box binding homeobox 2)
- SIX3 (SIX homeobox 3)
- HYAL1 (hyaluronidase 1)
- BRAF (B-Raf proto-oncogene, serine/threonine kinase)
- ZMPSTE24 (zinc metallopeptidase STE24)
- LMNA (lamin A/C)
- BCOR (BCL6 corepressor)

Gene list: cleft hard palate
Link: http://compbio.charite.de/hpoweb/showterm?id=HP:0410005
